Organism: Gallus gallus
Source: Gene Ontology annotations
Aspect: biological process
Evidence codes: IEA electronic annotation

Genes annotated directly (2):
- DPEP1 (dipeptidase 1): involved in, IEA
- DPEP2 (dipeptidase 2): involved in, IEA

GO term: leukotriene D4 catabolic process
The chemical reactions and pathways resulting in the breakdown of leukotriene D4.
Identifier: GO:1901749
Synonyms: leukotriene D4 breakdown; leukotriene D4 catabolism; leukotriene D4 degradation
Parent terms: is a leukotriene catabolic process; is a sulfur compound catabolic process; is a icosanoid catabolic process
